# PD217713

Organism: Homo sapiens
Source: Probes & Drugs

Targets (7):
- CYP2B1: biochemical pActivity 4.6
- POLB (DNA polymerase beta): biochemical pActivity 4.4
- SMN1 (survival of motor neuron 1, telomeric): biochemical pActivity 4.95
- RAB9A (RAB9A, member RAS oncogene family): biochemical pActivity 5.95
- NPC1 (NPC intracellular cholesterol transporter 1): biochemical pActivity 5.7
- RORC (RAR related orphan receptor C): biochemical pActivity 5.3
- TDP1 (tyrosyl-DNA phosphodiesterase 1): biochemical pActivity 4.05
